# absent blastocoele

Organism: Mus musculus
Source: Mouse Genome Informatics, Mammalian Phenotype annotations of single-gene genotypes

developmental anomaly resulting in the absence of the cavity in the blastocyst of the developing embryo

Genes whose perturbation gives this phenotype (32):
- Tead4 (TEA domain family member 4): Tead4<tm1.1Bnno>/Tead4<tm1.1Bnno> PMID:17913785; Tead4<tm1Hssk>/Tead4<tm1Hssk> PMID:18083014
- Cdh1 (cadherin 1): Cdh1<tm1Kem>/Cdh1<tm1Kem> PMID:8058792; Cdh1<tm5(Cdh2)Kem>/Cdh1<tm5(Cdh2)Kem> PMID:17138661; Cdh1<tm1Cbm>/Cdh1<tm1Cbm> PMID:7846066; 2 more
- Pcyt1a (phosphate cytidylyltransferase 1, choline, alpha isoform): Pcyt1a<tm1.1Irt>/Pcyt1a<tm1.1Irt> PMID:15798219
- Emg1 (EMG1 N1-specific pseudouridine methyltransferase): Emg1<tm1Hdin>/Emg1<tm1Hdin> PMID:20858271
- Gnl3 (guanine nucleotide binding protein nucleolar 3): Gnl3<Gt(S4-4B1)Sor>/Gnl3<Gt(S4-4B1)Sor> PMID:22689653
- Polr1b (polymerase (RNA) I polypeptide B): Polr1b<Gt(Ayu8019)Imeg>/Polr1b<Gt(Ayu8019)Imeg> PMID:18023416
- Pikfyve (phosphoinositide kinase, FYVE type zinc finger containing): Pikfyve<tm1.2Ashi>/Pikfyve<tm1.2Ashi> PMID:21349843
- Smn1 (survival motor neuron 1): Smn1<tm1Msd>/Smn1<tm1Msd> PMID:9275227
- Itgb1 (integrin beta 1 (fibronectin receptor beta)): Itgb1<tm13.1Ref>/Itgb1<tm13.1Ref> PMID:22561348
- Aatf (apoptosis antagonizing transcription factor): Aatf<Gt(pGT1.8geo)3Pgr>/Aatf<Gt(pGT1.8geo)3Pgr> PMID:11071758
- Fbxo5 (F-box protein 5): Fbxo5<tm1Dlim>/Fbxo5<tm1Dlim> PMID:16809773
- Birc5 (baculoviral IAP repeat-containing 5): Birc5<tm1Vaux>/Birc5<tm1Vaux> PMID:11084331
- Fgfr2 (fibroblast growth factor receptor 2): Fgfr2<tm1Lni>/Fgfr2<tm1Lni> PMID:9560232
- Polr1d (polymerase (RNA) I polypeptide D): Polr1d<em1(IMPC)J>/Polr1d<em1(IMPC)J> PMID:33022126
- Wdr36 (WD repeat domain 36): Wdr36<tm1Erta>/Wdr36<tm1Erta> PMID:21051332
- Sprtn (SprT-like N-terminal domain): Sprtn<tm1.2Yjm>/Sprtn<tm1.2Yjm> PMID:25501849
- Serpinb5 (serine (or cysteine) peptidase inhibitor, clade B, member 5): Serpinb5<tm1Zha>/Serpinb5<tm1Zha> PMID:14985257
- Ptbp1 (polypyrimidine tract binding protein 1): Ptbp1<tm1Msol>/Ptbp1<tm1Msol> PMID:21423341
- Cstf2 (cleavage stimulation factor, 3' pre-RNA subunit 2): Cstf2<Gt(IST10905E6)Tigm>/Y PMID:25460602
- Noc3l (NOC3 like DNA replication regulator): Noc3l<tm1Maim>/Noc3l<tm1Maim> PMID:23886952
- Chd4 (chromodomain helicase DNA binding protein 4): Chd4<Gt(RRO120)Byg>/Chd4<Gt(RRO120)Byg> PMID:26116663
- Plcb3 (phospholipase C, beta 3): Plcb3<tm1Sko>/Plcb3<tm1Sko> PMID:9883896
- Klf5 (Kruppel-like transcription factor 5): Klf5<Gt(XB751)Byg>/Klf5<Gt(XB751)Byg> PMID:20980403; Klf5<tm1.1Jwel>/Klf5<tm1.1Jwel> PMID:20980403
- Urb1 (URB1 ribosome biogenesis 1 homolog (S. cerevisiae)): Urb1<em1Jil>/Urb1<em1Jil> PMID:36890225
- Hnf1b (HNF1 homeobox B): Hnf1b<tm1Mya>/Hnf1b<tm1Mya> PMID:10518495; Hnf1b<tm2Mya>/Hnf1b<tm2Mya> PMID:10518495
- Ctnna1 (catenin alpha 1): Ctnna1<Gt(pGT1.8geo)4Pgr>/Ctnna1<Gt(pGT1.8geo)4Pgr> PMID:9023354; Ctnna1<Gt(fVET3A)Hiir>/Ctnna1<Gt(fVET3A)Hiir> PMID:26142281
- Incenp (inner centromere protein): Incenp<tm1Khac>/Incenp<tm1Khac> PMID:10369859
- Sbno1 (strawberry notch 1): Sbno1<tm1.1Hssk>/Sbno1<tm1.1Hssk> PMID:28401892
- Lama1 (laminin, alpha 1): Lama1<tm1Ekb>/Lama1<tm1Ekb> PMID:15668394; Lama1<tm1.1Ekb>/Lama1<tm1.1Ekb> PMID:15668394
- Rpl38 (ribosomal protein L38): Rpl38<Ts>/Rpl38<Ts> PMID:7373273
- Dcaf13 (DDB1 and CUL4 associated factor 13): Dcaf13<em1Hyfn>/Dcaf13<em1Hyfn> PMID:30111536
- Ddx18 (DEAD box helicase 18): Ddx18<em1.1Shx>/Ddx18<em1.1Shx> PMID:31914400

Identifier: MP:0002663
Synonyms: abnormal cavitation; absent blastocoel cavity; failure to cavitate; failure to form blastocele; failure to form blastocyst cavity
Parent terms: is a abnormal blastocoele morphology
